Organism: Caenorhabditis elegans
Source: Gene Ontology annotations
Aspect: cellular component
Evidence codes: IBA biological aspect of ancestor; IEA electronic annotation; ISS sequence or structural similarity

Genes annotated directly (30):
- gas-1 (putative NADH dehydrogenase): part of, IBA; ISS PMID:19672299
- lpd-5 (NADH dehydrogenase): part of, ISS; IBA
- ND1 (NADH dehydrogenase subunit 1): part of, IBA; ISS PMID:19672299
- ND2 (NADH dehydrogenase subunit 2): part of, ISS PMID:19672299
- ND3 (NADH dehydrogenase subunit 3): part of, IBA; ISS PMID:19672299
- ND4 (NADH dehydrogenase subunit 4): part of, IBA; ISS PMID:19672299
- ND5 (NADH dehydrogenase subunit 5): part of, IBA; ISS PMID:19672299
- ndfl-4: part of, ISS PMID:19672299
- ndua-1 (NADH dehydrogenase): part of, ISS PMID:26906059
- ndua-12 (putative NADH dehydrogenase): part of, IEA; IBA
- ndua-13 (NADH dehydrogenase): part of, IBA; IEA; ISS PMID:26906059
- ndua-2 (NADH dehydrogenase): part of, IBA; ISS PMID:19672299
- ndua-5 (putative NADH dehydrogenase): part of, IBA; ISS PMID:19672299
- ndua-7 (NADH dehydrogenase): part of, ISS; IBA
- ndub-10 (NADH dehydrogenase): part of, IBA; IEA
- ndub-2 (putative NADH dehydrogenase): part of, IEA; ISS; IBA
- ndub-3 (NADH dehydrogenase): part of, IBA; IEA
- ndub-5 (NADH dehydrogenase): part of, ISS; IBA
- nduf-2.2 (Complex I-49kD): part of, IBA; ISS PMID:11278828
- nduf-5 (NADH dehydrogenase): part of, ISS
- nduf-7 (putative NADH dehydrogenase): part of, IBA; ISS PMID:19672299
- nduf-9 (NADH dehydrogenase): part of, ISS PMID:19672299
- ndus-8 (putative NADH dehydrogenase): part of, IBA; ISS PMID:19672299
- nduv-2 (putative NADH dehydrogenase): part of, IBA; IEA; ISS PMID:19672299
- nduv-3 (NADH dehydrogenase): part of, IEA
- nuo-1 (NADH dehydrogenase): part of, IBA; IEA; ISS PMID:19672299
- nuo-2 (NADH dehydrogenase): part of, IBA; ISS PMID:12471266
- nuo-3 (NADH dehydrogenase): part of, IEA; IBA; ISS PMID:19672299
- nuo-5 (NADH-ubiquinone oxidoreductase 75 kDa subunit, mitochondrial): part of, IEA; ISS PMID:19672299
- nuo-6 (NADH dehydrogenase): part of, IBA; ISS PMID:20346072

Genes annotated directly: part of, IBA (12):
- C06A5.3 (PWWP domain-containing protein)
- C16A3.5 (NADH dehydrogenase)
- ndab-1 (Acyl carrier protein)
- ndab-2 (Acyl carrier protein)
- ndua-8 (NADH dehydrogenase)
- ndub-11 (NADH dehydrogenase)
- ndub-6 (NADH dehydrogenase)
- ndub-7 (NADH dehydrogenase)
- ndub-8 (NADH dehydrogenase)
- nduc-2 (NADH dehydrogenase)
- nduf-6 (putative NADH dehydrogenase)
- nuo-4 (Deoxynucleoside kinase domain-containing protein;NADH dehydrogenase)

GO term: respiratory chain complex I
Respiratory chain complex I is an enzyme of the respiratory chain. It consists of several polypeptide chains and is L-shaped, with a horizontal arm lying in the membrane and a vertical arm that projects into the matrix. The electrons of NADH enter the chain at this complex.
Identifier: GO:0045271
Synonyms: NADH dehydrogenase (ubiquinone) complex; NADH dehydrogenase complex (ubiquinone); NADH-Q oxidoreductase complex
Parent terms: is a NADH dehydrogenase complex; is a respiratory chain complex; is a transmembrane transporter complex
